Transcription factor: ZNF586 (zinc finger protein 586)
Species: Homo sapiens
Database: ChEA3 tissue library, endocrine glands
Content: genes co-expressed with the factor in samples of this tissue

Co-expressed genes (300):
ZNF8-ERVK3-1, GJA1P1, AC073052.1, RP11-3K24.3, CNOT4, AC000078.5, CTD-2006C1.10, RAB9BP1, BNIP3P39, RP11-157K17.5, H3C1, RBM14-RBM4, AC004980.7, CHUK, H2AC12, H4C11, RELL1, KCNE4, BTBD10P2, RP11-90E9.1, ZNF474, H4C16, H4C5, ZNF805, NOTCH2NLA,
PRPF3, TET2, CDC42P1, H2BC18, UHRF2, CTC-441N14.4, PMS2CL, H3C6, TNFAIP6, DPY19L2P3, H4C8, ADAM20, AC005077.8, EGFL6, PPARGC1A, SLC19A2, FBXL13, RP11-383G6.4, H2BC3, TRAF6, H2AC17, ZNF324B, ZNF721, ZNF394, ZNF644,
CAPNS2, FCF1P1, ZNF441, RP11-797J4.1, LTN1, PPP1R12A, H3C13, VN1R81P, H2AC11, MBNL1, FHIP1A, RBM24, WRN, ARHGAP11B, KLHL11, RBM15, MARK2P8, MYADML2, ZBTB10, PCDH20, RP11-343C2.10, RP11-720N19.1, RP11-723O4.6, TYW1B, KLHL38,
SOX2, H2BC15, GABPB1, KCTD4, RP11-573M3.3, OR2K2, AC004076.9, MAB21L1, PITX2, PDE4D, H3C10, H2BC21, PPDPFL, RP11-475E11.9, MASTL, REV3L, PMS2P7, ZNF627, SMG1, CTD-3222D19.2, HBP1, LONRF2P2, SCAF8, RP11-211G3.2, AL022578.1,
TIMM23B, PTBP2, PXT1, RP11-382B18.3, H2BP2, MKLN1, FAM74A3, MBLAC1, RP11-578F21.1, BPIFA4P, AC003002.4, RP11-1070B7.3, LOC100421166, RP11-54F2.1, ARHGAP5, SETP3, RRN3, TMPRSS11E, AC067940.1, H2BC8, ANKRD34C, HNRNPCL3, SLC7A5P2, LRRC53, H2AC19,
SOS2, TLK1P1, LNP1, CHRNG, TMPRSS5, ELL, H2AC10P, AC026954.6, PHB1P12, SMPX, ABRA, CCNH, RCOR1, MFSD8, H3C11, ZNF460, SUPT20HL1, CTDSPL2, ZNF136, RP11-554D15.2, ROPN1, H2AC6, SMG1P1, CYCSP26, RAB8B,
NBPF19, SAXO1, GTF2F2P2, OR10AE3P, ZNRF2P3, CRCT1, KPNA6, HNRNPCL4, KDM6A, CH17-124M20.1, DIPK1C, TGM7, H2AC20, TYRO3P, RP11-259G18.1, HDX, SGCG, RP11-455G16.1, FBXW7, FXYD3, SRFBP1, BRAF, RASEF, CLCA1, ZNF442,
RP11-311D14.1, AC011295.1, GNAT2, ZNF625, KLF1, CAV3, AGO2, ARIH1, RSU1P3, AKAP9, H2BC5, SEPTIN7P6, SOX21, BCRP8, ASB2, SMR3B, CIMAP1A, SOX10, RP4-814D15.1, DEFA4, ITPRID1, MYPN, AFG2B, PEAK1, CCDC18,
CEP350, NPAT, ZNF700, AC008694.3, APOA4, FAM111B, PIK3R4, ZNF808, SMCHD1, ZNF263, H1-4, BEST3, ZBED6, RALGAPA1P1, NBPF26, ATF1, ZBTB34, SMURF1, RBM33, ZNF887P, APOA5, GREB1L, NBPF9, RP4-791K14.2, MMP16,
RP11-665C16.1, PRMT1P1, ZNF823, TRAV10, TREHP1, TNMD, SLU7, RAD17P2, LEMD3, U91328.2, ZNF17, ZNF44, ARRDC3, RASAL2, ADRB2, ARK2N, AC003002.6, MFAP3, XRCC2, MED26, RP11-225N10.3, SRPK2, RP11-160A9.3, ZBTB11, H2AC21,
RP4-614C10.1, ENPP7P2, CHD1, ZNF800, USP37, HMCN1, RBL1, RP5-1021I20.4, RPL12P2, SMG1P3, TRIM80P, AHR, RP11-336N8.3, SPAG9, H2AC8, FERMT2, ARMCX5, GAPVD1, RP11-114M5.1, LIN54, RP3-472M2.2, ZNF146, TBC1D23, RP11-767N6.2, FRYL,
DCTN5, DDX6, RP11-272L13.4, ZNF782, DNAJB4, CTBP2P8, PPP1R3C, ZNF35, ANKRD2, TRBV10-3, PDHA1P1, MTND4P32, CERS3, TRIM13, NUFIP2, CTD-2522E6.4, H3C15, H3C14, NUP153, H1-2, RAB4B-EGLN2, ZNF264, SOX3, ZNF398, CBL
